Organism: Homo sapiens
Source: Probes & Drugs

Targets (19):
- PSMA1 (proteasome 20S subunit alpha 1): biochemical pActivity 6.32
- PSMA2 (proteasome 20S subunit alpha 2): biochemical pActivity 6.32
- PSMA3 (proteasome 20S subunit alpha 3): biochemical pActivity 6.32
- PSMA4 (proteasome 20S subunit alpha 4): biochemical pActivity 6.32
- PSMA5 (proteasome 20S subunit alpha 5): biochemical pActivity 6.32
- PSMA6 (proteasome 20S subunit alpha 6): biochemical pActivity 6.32
- PSMA7 (proteasome 20S subunit alpha 7): biochemical pActivity 6.32
- PSMA8 (proteasome 20S subunit alpha 8): biochemical pActivity 6.32
- PSMB1 (proteasome 20S subunit beta 1): biochemical pActivity 6.32
- PSMB10 (proteasome 20S subunit beta 10): biochemical pActivity 6.32
- PSMB11 (proteasome subunit beta 11): biochemical pActivity 6.32
- PSMB2 (proteasome 20S subunit beta 2): biochemical pActivity 6.32
- PSMB3 (proteasome 20S subunit beta 3): biochemical pActivity 6.32
- PSMB4 (proteasome 20S subunit beta 4): biochemical pActivity 6.32
- PSMB5 (proteasome 20S subunit beta 5): biochemical pActivity 6.32
- PSMB6 (proteasome 20S subunit beta 6): biochemical pActivity 6.32
- PSMB7 (proteasome 20S subunit beta 7): biochemical pActivity 6.32
- PSMB8 (proteasome 20S subunit beta 8): biochemical pActivity 6.32
- PSMB9 (proteasome 20S subunit beta 9): biochemical pActivity 6.32

Compound: PD169428
